Organism: Drosophila melanogaster
Source: Alliance of Genome Resources disease annotations
Evidence codes: IEA electronic annotation

Associated genes (1):
- Sec63 (Secretory 63): implicated via orthology, IEA based on SEC63 (Hsa)

Disease: polycystic liver disease 2
A liver disease characterized by the presence of multiple liver cysts resulting from structural changes in the biliary tree during development that has material basis in heterozygous mutation in the SEC63 gene on chromosome 6q21.
Identifier: DOID:0060975
Synonyms: PCLD2; polycystic liver disease 2 with or without kidney cysts; SEC63-RELATED CONDITION
Parent terms: is a polycystic liver disease
